Organism: Homo sapiens
Source: GenCC gene-disease validity submissions

Genes (1):
- GPC4 (glypican 4): moderate (x-linked recessive, Ambry Genetics); strong (x-linked, Ambry Genetics); strong (x-linked, Labcorp Genetics (formerly Invitae)) PMID:30982611; definitive (x-linked, G2P) PMID:30982611; 2 more

Disease: Keipert syndrome
Identifier: MONDO:0009720
